Compound: AFIMETORAN
Species: Homo sapiens
Database: Probes & Drugs

Targets (4):
- TLR8 (toll like receptor 8): inhibitor, antagonist; biochemical pActivity 8.85; drug target
- TLR7 (toll like receptor 7): inhibitor, antagonist; biochemical pActivity 8.85
- SLC47A2 (solute carrier family 47 member 2): biochemical pActivity 6.52
- TLR9 (toll like receptor 9): biochemical pActivity 5.29
